Gene list: MP_ABNORMAL_HAIR_TEXTURE
Species: Mus musculus
Database: MSigDB 2026.2.Mm, Mammalian Phenotype Ontology
Description: irregular or unusual appearance of the structure of the hair
Exact source: MP:0002074

Members (59):
- Acd (adrenocortical dysplasia)
- Agpat2 (1-acylglycerol-3-phosphate O-acyltransferase 2)
- Arpc4 (actin related protein 2/3 complex, subunit 4)
- Atp7a (ATPase, copper transporting, alpha polypeptide)
- Cchcr1 (coiled-coil alpha-helical rod protein 1)
- Cers4 (ceramide synthase 4)
- Cidea (cell death-inducing DNA fragmentation factor, alpha subunit-like effector A)
- Col1a1 (collagen, type I, alpha 1)
- Ctsl (cathepsin L)
- Dsg4 (desmoglein 4)
- Dsp (desmoplakin)
- Eda (ectodysplasin-A)
- Edar (ectodysplasin-A receptor)
- Edaradd (EDAR associated via death domain)
- Efemp1 (epidermal growth factor-containing fibulin-like extracellular matrix protein 1)
- Egfr (epidermal growth factor receptor)
- Epg5 (ectopic P-granules 5 autophagy tethering factor)
- Ercc2 (excision repair cross-complementing rodent repair deficiency, complementation group 2)
- Fbln5 (fibulin 5)
- Fgf7 (fibroblast growth factor 7)
- Foxn1 (forkhead box N1)
- Foxq1 (forkhead box Q1)
- Gata3 (GATA binding protein 3)
- Golm1 (golgi membrane protein 1)
- Gsdma3 (gasdermin A3)
- Hephl1 (hephaestin-like 1)
- Hoxc13 (homeobox C13)
- Ide (insulin degrading enzyme)
- Ids (iduronate 2-sulfatase)
- Il2rb (interleukin 2 receptor, beta chain)
- Inhba (inhibin beta-A)
- Kmt2a (lysine (K)-specific methyltransferase 2A)
- Krt17 (keratin 17)
- Krt25 (keratin 25)
- Krt27 (keratin 27)
- Krt71 (keratin 71)
- Krt75 (keratin 75)
- Krt76 (keratin 76)
- Liph (lipase H)
- Lmna (lamin A)
- Mpzl3 (myelin protein zero-like 3)
- Ncoa3 (nuclear receptor coactivator 3)
- Nfkb1 (nuclear factor of kappa light polypeptide gene enhancer in B cells 1, p105)
- Padi3 (peptidyl arginine deiminase, type III)
- Pkp3 (plakophilin 3)
- Prlr (prolactin receptor)
- Prss8 (serine protease 8 (prostasin))
- Rad18 (RAD18 E3 ubiquitin protein ligase)
- Scd1 (stearoyl-Coenzyme A desaturase 1)
- Sgk3 (serum/glucocorticoid regulated kinase 3)
- Sgsh (N-sulfoglucosamine sulfohydrolase (sulfamidase))
- Sqstm1 (sequestosome 1)
- Supt7l (SPT7-like, STAGA complex gamma subunit)
- Tgfa (transforming growth factor alpha)
- Tgm3 (transglutaminase 3, E polypeptide)
- Tmem79 (transmembrane protein 79)
- Vegfa (vascular endothelial growth factor A)
- Zdhhc13 (zinc finger, DHHC domain containing 13)
- Zdhhc21 (zinc finger, DHHC domain containing 21)
